Phenotype: Alopecia of scalp
Species: Homo sapiens
Database: Human Phenotype Ontology gene annotations
Identifier: HP:0002293
Synonyms: Pathologic hair loss from scalp; Scalp hair loss
Parent terms: is a Alopecia; is a Abnormality of the scalp hair
Child terms with annotated genes: Scarring alopecia of scalp (29)

Genes with this phenotype in their diseases (35):
- TTC7A (tetratricopeptide repeat domain 7A): Combined immunodeficiency-multiple intestinal atresia (ORPHA:436252, occasional)
- ERCC2 (ERCC excision repair 2, TFIIH core complex helicase subunit): Trichothiodystrophy (ORPHA:33364, occasional)
- RAG2 (recombination activating 2): Omenn syndrome (OMIM:603554, 1/1)
- AARS1 (alanyl-tRNA synthetase 1): Trichothiodystrophy (ORPHA:33364, occasional)
- COL3A1 (collagen type III alpha 1 chain): autosomal dominant Ehlers-Danlos syndrome, vascular type (OMIM:130050)
- KRT14 (keratin 14): dermatopathia pigmentosa reticularis (OMIM:125595)
- DBR1 (debranching RNA lariats 1): Trichothiodystrophy (ORPHA:33364, occasional)
- RAG1 (recombination activating 1): Omenn syndrome (OMIM:603554, 1/1)
- POLR3A (RNA polymerase III subunit A): Wiedemann-Rautenstrauch syndrome (OMIM:264090, 3/3)
- ERCC3 (ERCC excision repair 3, TFIIH core complex helicase subunit): Trichothiodystrophy (ORPHA:33364, occasional)
- IKBKG (inhibitor of nuclear factor kappa B kinase regulatory subunit gamma): Incontinentia pigmenti (ORPHA:464, occasional)
- SLC29A3 (solute carrier family 29 member 3): H syndrome (OMIM:602782, 1/2)
- SLC27A4 (solute carrier family 27 member 4): ichthyosis prematurity syndrome (OMIM:608649, 2/23)
- PKP1 (plakophilin 1): epidermolysis bullosa simplex due to plakophilin deficiency (OMIM:604536, 1/1)
- GTF2H5 (general transcription factor IIH subunit 5): Trichothiodystrophy (ORPHA:33364, occasional)
- MPLKIP (M-phase specific PLK1 interacting protein): Trichothiodystrophy (ORPHA:33364, occasional)
- CDSN (corneodesmosin): Hypotrichosis simplex of the scalp (ORPHA:90368, frequent)
- GTF2E2 (general transcription factor IIE subunit 2): Trichothiodystrophy (ORPHA:33364, occasional)
- HTRA1 (HtrA serine peptidase 1): Cerebral autosomal recessive arteriopathy-subcortical infarcts-leukoencephalopathy (ORPHA:199354, occasional)
- TP63 (tumor protein p63): ADULT syndrome (OMIM:103285)
- PI4KA (phosphatidylinositol 4-kinase alpha): Combined immunodeficiency-multiple intestinal atresia (ORPHA:436252, occasional)
- TARS1 (threonyl-tRNA synthetase 1): Trichothiodystrophy (ORPHA:33364, occasional)
- KRT83 (keratin 83): monilethrix-3 (OMIM:621170, 1/1)
- RNF113A (ring finger protein 113A): Trichothiodystrophy (ORPHA:33364, occasional)
- COL18A1 (collagen type XVIII alpha 1 chain): Knobloch syndrome 1 (OMIM:267750, 1/12)
- NSD1 (nuclear receptor binding SET domain protein 1): Sotos syndrome (OMIM:117550, 1/1)
- SASH1 (SAM and SH3 domain containing 1): pigmentation defects-palmoplantar keratoderma-skin carcinoma syndrome (OMIM:618373, 2/2)
- KLHL24 (kelch like family member 24): epidermolysis bullosa simplex 6, generalized, with scarring and hair loss (OMIM:617294, 1/5)
- CARS1 (cysteinyl-tRNA synthetase 1): Trichothiodystrophy (ORPHA:33364, occasional)
- MAP2K2 (mitogen-activated protein kinase kinase 2): cardiofaciocutaneous syndrome 4 (OMIM:615280, 1/3)
- KRT74 (keratin 74): Hypotrichosis simplex of the scalp (ORPHA:90368, frequent)
- DCLRE1C (DNA cross-link repair 1C): severe combined immunodeficiency due to DCLRE1C deficiency (OMIM:602450, 1/1); Omenn syndrome (OMIM:603554, 1/1)
- SLC39A4 (solute carrier family 39 member 4): acrodermatitis enteropathica (OMIM:201100)
- ECM1 (extracellular matrix protein 1): Lipoid proteinosis (ORPHA:530, frequent)
- WRN (WRN RecQ like helicase): Werner syndrome (OMIM:277700, 1/1)

Genes in whose patients this phenotype was looked for and not seen (1):
- ITGB4 : epidermolysis bullosa, junctional 5A, intermediate (OMIM:619816, 0/1)

Further genes annotated to more specific terms (29):
ABCA12, ALOX12B, ALOXE3, ASPRV1, CLDN1, COL17A1, CYP4F22, EBP, GATA1, GJB2, GJB6, ITGB4, KDF1, LAMA3, LAMB3, LAMC2, LIPN, LRP1, MBTPS2, NIPAL4, NSDHL, PLEC, RHOA, SAT1, SDR9C7,
SULT2B1, TGM1, UROD, UROS
